endosome to plasma membrane protein transport
Candida albicans SC5314, Gene Ontology annotations

The directed movement of proteins from the endosome to the plasma membrane in transport vesicles.

Identifier: GO:0099638
Parent terms: is a intracellular protein transport; is a endocytic recycling; is a establishment of protein localization to plasma membrane; is a protein localization to plasma membrane
Aspect: biological process
Evidence codes: IBA biological aspect of ancestor; IEA electronic annotation

Genes annotated directly (1):
- VPS35 (retromer subunit): involved in, IBA

Genes annotated directly: acts upstream of or within, IEA (6):
- APL2 (Apl2p)
- APL4 (Apl4p)
- APM1 (Apm1p)
- CAALFM_CR05310WA (uncharacterized protein)
- ENT3 (Ent3p)
- GGA2 (phosphatidylinositol 4-phosphate-binding protein)
